Organism: Homo sapiens
Source: Harmonizome dataset Sanger Dependency Map Cancer Cell Line Proteomics
Set type: cell line
Association: gene-cell line associations by differential expression of genes across cell lines
Measurement: protein expression by mass spectrometry

Higher abundance (97):
ACTL6A, ACTL6B, AK1, AKAP8L, AMACR, ANXA7, ARID1A, ATAD2, ATP2C1, BACC1, BCLAF1, BROX, C17orf75, C8orf82, CBX5, CCDC6, CDYL, CEP295NL, CHMP1B, CHMP2A, CNPY2, CNTRL, COTL1, CRTC1, DDX46,
DLG3, DNAJC9, EDEM3, FAM186A, FERMT3, FMR1, FUNDC2, FXR2, GLYATL1, GUSB, HDAC2, HMGB3, HMGN2, HNRNPA0, HNRNPA1, HNRNPDL, HNRNPF, HNRNPK, HNRNPM, IFT140, IRF2BPL, KHDRBS1, LOC105377500, LPCAT1, LRRC20,
MAPK13, MESTP4, MPG, NBN, NCOA5, NIPBL, NONO, NSMCE1, OR4K3, P4HTM, PCBD1, PCNT, PDCD6, PDSS2, PHIP, PHYH, POLR2A, PSAP, RAD21, RBM10, RBM22, RFX1, RPRD1A, RPRD2, SAMD1,
SCRIB, SFPQ, SIN3A, SKIC3, SMARCA4, SMARCB1, SMARCC2, SMARCE1, SMC1A, SMC3, TARDBP, TMEM59, TPD52, TRIM28, USF1, VDAC2, VPS16, YEATS2, ZFC3H1, ZFP91, ZNF638, ZNF706

Lower abundance (98):
- AK4 (adenylate kinase 4)
- ALDH16A1 (aldehyde dehydrogenase 16 family member A1)
- AP2A1 (adaptor related protein complex 2 subunit alpha 1)
- ATL2 (atlastin GTPase 2)
- ATP11C (ATPase phospholipid transporting 11C (ATP11C blood group))
- ATP1B3 (ATPase Na+/K+ transporting subunit beta 3)
- B4GALT1 (beta-1,4-galactosyltransferase 1)
- BRCA1 (BRCA1 DNA repair associated)
- BYSL (bystin like)
- BZW2 (basic leucine zipper and W2 domains 2)
- CAB39L (calcium binding protein 39 like)
- CALHM2 (calcium homeostasis modulator family member 2)
- CAMSAP2 (calmodulin regulated spectrin associated protein family member 2)
- CCNB1 (cyclin B1)
- CD99 (CD99 molecule (Xg blood group))
- CDC16 (cell division cycle 16)
- CDK13 (cyclin dependent kinase 13)
- CLSPN (claspin)
- CNTLN (centlein)
- COMT (catechol-O-methyltransferase)
- COX19 (cytochrome c oxidase assembly factor COX19)
- CSNK2A2 (casein kinase 2 alpha 2)
- CSPG4 (chondroitin sulfate proteoglycan 4)
- DDX18 (DEAD-box helicase 18)
- DDX51 (DEAD-box helicase 51)
- DHX36 (DEAH-box helicase 36)
- DHX38 (DEAH-box helicase 38)
- EML2 (EMAP like 2)
- FGFRL1 (fibroblast growth factor receptor like 1)
- FKRP (fukutin related protein)
- GPC1 (glypican 1)
- GPN1 (GPN-loop GTPase 1)
- GRAMD1C (GRAM domain containing 1C)
- GRWD1 (glutamate rich WD repeat containing 1)
- GSTK1 (glutathione S-transferase kappa 1)
- IDE (insulin degrading enzyme)
- IGF2BP2 (insulin like growth factor 2 mRNA binding protein 2)
- KPNA3 (karyopherin subunit alpha 3)
- KRAS (KRas proto-oncogene, GTPase)
- LRRC41 (leucine rich repeat containing 41)
- LRRC59 (leucine rich repeat containing 59)
- LUZP1 (leucine zipper protein 1)
- MIR513A1 (microRNA 513a-1)
- MPC2 (mitochondrial pyruvate carrier 2)
- MRPS24 (mitochondrial ribosomal protein S24)
- MYBBP1A (MYB binding protein 1a)
- MYOF (myoferlin)
- NAT14 (N-acetyltransferase 14 (putative))
- NIP7 (nucleolar pre-rRNA processing protein NIP7)
- NLE1 (notchless homolog 1)
- NOP16 (NOP16 nucleolar protein)
- NOP2 (NOP2 nucleolar protein)
- NPM3 (nucleophosmin/nucleoplasmin 3)
- OSBPL1A (oxysterol binding protein like 1A)
- PDCD11 (programmed cell death 11)
- PDPR (pyruvate dehydrogenase phosphatase regulatory subunit)
- PES1 (pescadillo ribosomal biogenesis factor 1)
- PHAX (phosphorylated adaptor for RNA export)
- PLEKHG3 (pleckstrin homology and RhoGEF domain containing G3)
- POLR1E (RNA polymerase I subunit E)
- PUM3 (pumilio RNA binding family member 3)
- RCN1 (reticulocalbin 1)
- RHOC (ras homolog family member C)
- RNASEH2B (ribonuclease H2 subunit B)
- RNF149 (ring finger protein 149)
- RPL10A (ribosomal protein L10a)
- RPL13 (ribosomal protein L13)
- RPL15 (ribosomal protein L15)
- RPL18 (ribosomal protein L18)
- RPL27 (ribosomal protein L27)
- RPL27A (ribosomal protein L27a)
- RPL28 (ribosomal protein L28)
- RPL34 (ribosomal protein L34)
- RPL4 (ribosomal protein L4)
- RPL6 (ribosomal protein L6)
- RPL7 (ribosomal protein L7)
- RPL7A (ribosomal protein L7a)
- RPL7L1 (ribosomal protein L7 like 1)
- RRP12 (ribosomal RNA processing 12 homolog)
- RSL1D1 (ribosomal L1 domain containing 1)
- S100A14 (S100 calcium binding protein A14)
- SCARB1 (scavenger receptor class B member 1)
- SCO1 (synthesis of cytochrome C oxidase 1)
- SGCD (sarcoglycan delta)
- SLC7A5 (solute carrier family 7 member 5)
- SRPRB (SRP receptor subunit beta)
- STX7 (syntaxin 7)
- SURF4 (surfeit 4)
- SYNRG (synergin gamma)
- TM9SF2 (transmembrane 9 superfamily member 2)
- TMEM214 (transmembrane protein 214)
- TRMT61A (tRNA methyltransferase 61A)
- TSPAN14 (tetraspanin 14)
- UBA5 (ubiquitin like modifier activating enzyme 5)
- WDR36 (WD repeat domain 36)
- WDR43 (WD repeat domain 43)
- ZNF593 (zinc finger protein 593)
- ZNF629 (zinc finger protein 629)

Gene set: NCI-H660
cell line derived from Prostate Carcinoma Metastasis (Cell Model Passports, SIDM01123)
Link: https://cellmodelpassports.sanger.ac.uk/passports/SIDM01123
